# Early neuroblast, Brain

Organism: Mus musculus
Source: CellMarker 2.0
Tissue: Brain
Condition: normal

Marker genes (8):
- Fgf3 (fibroblast growth factor 3): single-cell sequencing (PMID 24768691)
- Hes5 (hes family bHLH transcription factor 5): single-cell sequencing (PMID 24768691)
- Acvr2a (activin receptor IIA): single-cell sequencing (PMID 24768691)
- Neurog1 (neurogenin 1): single-cell sequencing (PMID 24768691)
- Fgf10 (fibroblast growth factor 10): single-cell sequencing (PMID 24768691)
- Notch1 (notch 1): single-cell sequencing (PMID 24768691)
- Six1 (sine oculis-related homeobox 1): single-cell sequencing (PMID 24768691)
- Fgf8 (fibroblast growth factor 8): single-cell sequencing (PMID 24768691)

Cell Ontology: CL:0000031
Papers: Reconstruction of the mouse otocyst and early neuroblast lineage at single-cell resolution. Cell 2014 (PMID 24768691)
